# TG(20:2n6/18:1(9Z)/20:2n6)

Organism: Homo sapiens
Source: Harmonizome dataset HMDB Metabolites of Enzymes
Set type: metabolite
Association: protein-metabolite associations by manual literature curation
Measurement: association by literature curation

Genes (34):
APOA1, APOA4, APOA5, APOB, APOC3, APOE, CD36, CEL, CES1, CETP, CPT1A, CPT1B, CPT2, DGAT1, DGAT2, LIPA, LIPC, LIPE, LIPF, LIPG, LPL, MGLL, MOGAT1, MOGAT2, MOGAT3,
MTTP, P4HB, PLB1, PNLIP, PNLIPRP1, PNLIPRP2, PNPLA3, PNPLA4, SLC27A1

Link: http://www.hmdb.ca/metabolites/HMDB53394
